dpysl2b
Danio rerio, FishEnrichr library GO Biological Process 2018

Set type: genes annotated to a Gene Ontology biological process

Genes (49):
alcama, als2a, appb, ascc1, ascl1a, brsk2a, brsk2b, cln3, cnp, cnr1, col6a2, dcc, dusp26, elp3, ephb3a, erbb2, erbb3b, hmgb1a, l1camb, lama1, lingo1a, map1aa, map1ab, map1b, mecp2,
mfn2, myo9aa, myo9ab, neurog1, nrp1a, nrp2b, pitpnaa, plxna4, rab10, rab3aa, rbm7, si:ch211-159i8, slc25a46, slitrk1, slitrk2, slitrk3a, slitrk3b, slitrk4, slitrk6, spast, spg11, sqstm1, washc5, zdhhc17
